Organism: Homo sapiens
Source: miEAA, KEGG mature (part 1 of 2)

microRNAs (2062):
hsa-miR-23b-5p hsa-miR-587 hsa-miR-181b-3p hsa-miR-595 hsa-miR-548ap-3p hsa-miR-3129-5p hsa-miR-4301 hsa-miR-539-3p hsa-miR-6499-3p hsa-miR-5196-5p hsa-miR-8079 hsa-miR-548a-5p hsa-miR-4652-5p hsa-miR-152-5p hsa-miR-10a-3p hsa-miR-933 hsa-miR-1304-3p hsa-miR-196b-3p hsa-miR-3170 hsa-miR-489-3p hsa-miR-5582-5p hsa-miR-3613-5p hsa-miR-496 hsa-miR-301b-5p hsa-miR-6758-5p
hsa-miR-422a hsa-miR-4682 hsa-miR-30d-5p hsa-miR-548aw hsa-miR-6847-5p hsa-miR-4434 hsa-miR-3714 hsa-miR-3200-5p hsa-miR-324-5p hsa-miR-802 hsa-miR-766-5p hsa-miR-6811-5p hsa-miR-1267 hsa-miR-4530 hsa-miR-199b-5p hsa-miR-3678-5p hsa-miR-6791-3p hsa-miR-3972 hsa-miR-6727-3p hsa-miR-3180-3p hsa-miR-19b-2-5p hsa-miR-4490 hsa-miR-4526 hsa-miR-3622a-3p hsa-miR-181c-5p
hsa-miR-2052 hsa-miR-378i hsa-miR-30b-3p hsa-miR-548t-5p hsa-miR-103a-3p hsa-miR-1292-3p hsa-miR-548h-3p hsa-miR-552-5p hsa-miR-4521 hsa-miR-3690 hsa-miR-130b-3p hsa-miR-3657 hsa-miR-1306-3p hsa-miR-4496 hsa-miR-3622b-3p hsa-miR-4793-5p hsa-miR-3934-3p hsa-miR-541-3p hsa-miR-125a-3p hsa-miR-605-3p hsa-miR-150-5p hsa-miR-4643 hsa-miR-4666b hsa-miR-563 hsa-miR-6836-3p
hsa-miR-1283 hsa-miR-6502-3p hsa-miR-6763-5p hsa-miR-18b-3p hsa-miR-3159 hsa-miR-374a-3p hsa-miR-4703-3p hsa-miR-6737-3p hsa-miR-19b-1-5p hsa-miR-1248 hsa-miR-4672 hsa-miR-4699-3p hsa-miR-138-5p hsa-miR-4692 hsa-miR-548ah-3p hsa-miR-5010-5p hsa-miR-502-3p hsa-miR-4504 hsa-miR-3135b hsa-miR-2467-3p hsa-miR-3664-3p hsa-miR-6129 hsa-miR-3156-5p hsa-miR-1296-5p hsa-miR-548au-5p
hsa-miR-6837-3p hsa-miR-4468 hsa-miR-520f-3p hsa-miR-4423-3p hsa-miR-4695-5p hsa-miR-548aj-3p hsa-miR-30c-2-3p hsa-miR-1972 hsa-miR-6867-3p hsa-miR-193a-5p hsa-miR-98-3p hsa-miR-135b-5p hsa-miR-6739-3p hsa-miR-93-3p hsa-miR-6085 hsa-miR-3133 hsa-miR-670-3p hsa-miR-346 hsa-miR-151a-3p hsa-miR-194-5p hsa-miR-4729 hsa-miR-4671-5p hsa-miR-24-3p hsa-miR-151b hsa-miR-412-3p
hsa-miR-556-3p hsa-miR-4726-3p hsa-miR-3686 hsa-miR-4659b-3p hsa-miR-6853-3p hsa-miR-7153-3p hsa-miR-6879-5p hsa-miR-1908-3p hsa-miR-6836-5p hsa-miR-15b-5p hsa-miR-4452 hsa-miR-4306 hsa-miR-7111-3p hsa-miR-548z hsa-miR-4768-3p hsa-miR-593-5p hsa-miR-4483 hsa-miR-4538 hsa-miR-4312 hsa-miR-892a hsa-miR-486-5p hsa-miR-632 hsa-miR-4669 hsa-miR-1236-3p hsa-miR-3127-3p
hsa-miR-1296-3p hsa-miR-1251-5p hsa-miR-450a-2-3p hsa-miR-124-3p hsa-miR-7-5p hsa-miR-510-5p hsa-miR-501-3p hsa-miR-559 hsa-miR-892b hsa-miR-203a-3p hsa-miR-874-3p hsa-miR-182-3p hsa-miR-330-5p hsa-miR-6130 hsa-miR-5088-3p hsa-miR-324-3p hsa-miR-6765-3p hsa-miR-626 hsa-miR-3689a-3p hsa-miR-4763-5p hsa-miR-6827-5p hsa-miR-548aq-5p hsa-miR-4465 hsa-miR-6874-5p hsa-miR-4670-5p
hsa-miR-4328 hsa-miR-4675 hsa-miR-136-5p hsa-miR-377-5p hsa-miR-4317 hsa-miR-6072 hsa-miR-1199-5p hsa-miR-4272 hsa-miR-593-3p hsa-miR-1260a hsa-miR-6862-3p hsa-miR-4318 hsa-miR-6838-3p hsa-miR-646 hsa-miR-6894-3p hsa-miR-548am-3p hsa-miR-3074-5p hsa-miR-148a-5p hsa-miR-520a-3p hsa-miR-520g-3p hsa-miR-6752-5p hsa-miR-527 hsa-miR-383-3p hsa-miR-6751-3p hsa-miR-487a-3p
hsa-miR-4495 hsa-miR-631 hsa-miR-1273h-3p hsa-miR-652-3p hsa-miR-4277 hsa-miR-302b-3p hsa-miR-382-3p hsa-miR-4433a-5p hsa-miR-1245b-3p hsa-miR-3945 hsa-miR-890 hsa-miR-3127-5p hsa-miR-3978 hsa-miR-1915-5p hsa-miR-4791 hsa-miR-1207-3p hsa-miR-655-5p hsa-miR-500a-3p hsa-miR-15a-5p hsa-miR-3147 hsa-miR-548d-3p hsa-miR-125b-1-3p hsa-miR-449a hsa-miR-1343-3p hsa-miR-1246
hsa-miR-4645-3p hsa-miR-4498 hsa-miR-551b-5p hsa-miR-532-5p hsa-miR-4779 hsa-miR-200c-5p hsa-miR-766-3p hsa-miR-4782-5p hsa-miR-105-5p hsa-miR-676-5p hsa-miR-5697 hsa-miR-3156-3p hsa-miR-7843-5p hsa-miR-448 hsa-miR-1297 hsa-miR-3926 hsa-miR-6853-5p hsa-miR-133b hsa-miR-4749-3p hsa-miR-27a-5p hsa-miR-6764-5p hsa-miR-34c-5p hsa-miR-4676-3p hsa-miR-8084 hsa-miR-4717-5p
hsa-miR-1247-3p hsa-miR-29a-3p hsa-miR-4802-3p hsa-miR-5088-5p hsa-miR-196a-5p hsa-miR-451a hsa-miR-2681-5p hsa-miR-6736-3p hsa-miR-4474-5p hsa-miR-3977 hsa-miR-6854-3p hsa-miR-6870-5p hsa-miR-4470 hsa-miR-6874-3p hsa-miR-3120-3p hsa-miR-6798-5p hsa-miR-6833-3p hsa-miR-4632-3p hsa-miR-215-3p hsa-miR-6880-5p hsa-miR-6788-5p hsa-miR-586 hsa-miR-3162-5p hsa-miR-4778-5p hsa-miR-1976
hsa-miR-382-5p hsa-miR-147a hsa-miR-3140-5p hsa-miR-6750-5p hsa-miR-671-5p hsa-miR-224-5p hsa-miR-6809-3p hsa-miR-552-3p hsa-miR-129-2-3p hsa-miR-3921 hsa-miR-7107-3p hsa-miR-1321 hsa-miR-4288 hsa-miR-145-5p hsa-miR-541-5p hsa-miR-26a-1-3p hsa-miR-3936 hsa-miR-4330 hsa-miR-4267 hsa-miR-6793-5p hsa-miR-664a-3p hsa-miR-4789-5p hsa-miR-30c-1-3p hsa-miR-4283 hsa-miR-4446-3p
hsa-miR-3679-3p hsa-miR-6500-5p hsa-miR-6882-3p hsa-miR-6858-5p hsa-miR-525-5p hsa-miR-6859-5p hsa-miR-708-3p hsa-miR-1538 hsa-miR-4754 hsa-miR-4797-3p hsa-miR-6090 hsa-miR-548ao-5p hsa-miR-557 hsa-miR-4750-3p hsa-miR-6128 hsa-miR-3145-5p hsa-miR-4251 hsa-miR-3136-3p hsa-miR-3670 hsa-miR-191-5p hsa-miR-4286 hsa-miR-380-5p hsa-miR-340-3p hsa-miR-521 hsa-miR-5680
hsa-miR-920 hsa-miR-4500 hsa-miR-6734-5p hsa-miR-6887-3p hsa-miR-767-3p hsa-miR-7158-3p hsa-miR-423-3p hsa-miR-3191-3p hsa-miR-7855-5p hsa-miR-942-5p hsa-miR-18a-5p hsa-miR-4525 hsa-miR-1913 hsa-miR-6776-3p hsa-miR-6826-3p hsa-miR-5006-5p hsa-miR-6715a-3p hsa-miR-668-3p hsa-miR-7853-5p hsa-miR-505-5p hsa-miR-6759-3p hsa-miR-5699-3p hsa-miR-137-3p hsa-miR-1914-5p hsa-miR-23b-3p
hsa-miR-6834-5p hsa-miR-10a-5p hsa-miR-218-2-3p hsa-miR-300 hsa-miR-6083 hsa-miR-4748 hsa-miR-6858-3p hsa-miR-548av-5p hsa-miR-380-3p hsa-miR-573 hsa-miR-495-5p hsa-miR-633 hsa-miR-3652 hsa-miR-297 hsa-miR-7976 hsa-miR-4753-3p hsa-miR-7161-3p hsa-miR-7975 hsa-let-7g-5p hsa-miR-6795-3p hsa-miR-4781-5p hsa-miR-1909-3p hsa-miR-5089-5p hsa-miR-8083 hsa-miR-6783-5p
hsa-miR-6773-3p hsa-miR-6805-3p hsa-miR-892c-5p hsa-miR-3135a hsa-miR-4642 hsa-miR-181b-5p hsa-miR-590-5p hsa-miR-1277-5p hsa-miR-4801 hsa-miR-4319 hsa-miR-4697-5p hsa-miR-483-5p hsa-miR-3186-3p hsa-miR-205-5p hsa-miR-7157-3p hsa-miR-4701-3p hsa-miR-6722-3p hsa-miR-506-5p hsa-miR-1203 hsa-miR-7974 hsa-miR-4493 hsa-miR-6866-5p hsa-miR-1263 hsa-miR-2682-3p hsa-miR-581
hsa-miR-3919 hsa-miR-491-5p hsa-miR-6878-3p hsa-miR-622 hsa-miR-2054 hsa-miR-548ap-5p hsa-miR-6820-3p hsa-miR-6760-3p hsa-miR-1250-3p hsa-miR-939-3p hsa-miR-660-5p hsa-miR-4281 hsa-miR-940 hsa-miR-5685 hsa-miR-4264 hsa-miR-4711-5p hsa-miR-1301-3p hsa-miR-6089 hsa-miR-4753-5p hsa-miR-514b-5p hsa-miR-765 hsa-miR-4694-3p hsa-miR-510-3p hsa-miR-4659a-5p hsa-miR-762
hsa-miR-4670-3p hsa-miR-583 hsa-miR-6735-5p hsa-miR-889-3p hsa-miR-224-3p hsa-miR-576-3p hsa-miR-4733-5p hsa-miR-488-5p hsa-miR-875-5p hsa-miR-190a-3p hsa-miR-519b-5p hsa-miR-3688-3p hsa-miR-6740-3p hsa-miR-34c-3p hsa-let-7f-2-3p hsa-miR-548ah-5p hsa-miR-580-3p hsa-miR-4725-3p hsa-miR-4786-3p hsa-miR-6871-5p hsa-miR-6718-5p hsa-miR-4677-3p hsa-miR-376c-3p hsa-miR-1272 hsa-miR-1226-3p
hsa-miR-3924 hsa-miR-4760-5p hsa-miR-4778-3p hsa-miR-3665 hsa-miR-4537 hsa-miR-3648 hsa-miR-2053 hsa-miR-92a-2-5p hsa-miR-5684 hsa-miR-6876-3p hsa-miR-6798-3p hsa-miR-6781-3p hsa-miR-4799-5p hsa-miR-497-3p hsa-miR-181d-5p hsa-miR-6841-5p hsa-miR-153-5p hsa-miR-3927-3p hsa-miR-6738-3p hsa-miR-3065-5p hsa-miR-362-3p hsa-miR-4773 hsa-miR-6848-5p hsa-miR-320b hsa-miR-4314
hsa-miR-6503-5p hsa-miR-92b-3p hsa-miR-1208 hsa-miR-517-5p hsa-miR-5587-3p hsa-miR-499a-5p hsa-miR-582-5p hsa-miR-3927-5p hsa-miR-3198 hsa-miR-5003-5p hsa-miR-4777-5p hsa-miR-718 hsa-miR-371a-5p hsa-miR-761 hsa-miR-4291 hsa-miR-4695-3p hsa-miR-3150b-3p hsa-miR-1273h-5p hsa-miR-3184-3p hsa-miR-1307-3p hsa-miR-6741-3p hsa-miR-193a-3p hsa-miR-30a-5p hsa-miR-607 hsa-miR-6508-3p
hsa-miR-4513 hsa-miR-6742-5p hsa-miR-5583-3p hsa-miR-4432 hsa-miR-183-3p hsa-miR-95-3p hsa-miR-891b hsa-miR-4265 hsa-miR-575 hsa-miR-1285-3p hsa-miR-1266-5p hsa-miR-6753-5p hsa-miR-548av-3p hsa-miR-769-5p hsa-miR-4724-5p hsa-miR-302a-3p hsa-miR-4714-5p hsa-miR-1268a hsa-miR-3611 hsa-miR-371b-3p hsa-miR-1229-3p hsa-miR-450a-1-3p hsa-miR-1289 hsa-miR-513a-5p hsa-miR-1207-5p
hsa-miR-4772-5p hsa-miR-7159-5p hsa-miR-4464 hsa-miR-339-3p hsa-miR-514a-5p hsa-miR-10b-5p hsa-miR-3152-5p hsa-miR-4686 hsa-miR-6733-5p hsa-miR-8070 hsa-miR-6512-3p hsa-miR-3675-5p hsa-miR-302c-5p hsa-miR-143-3p hsa-miR-2113 hsa-miR-1231 hsa-miR-4478 hsa-miR-3685 hsa-miR-6747-5p hsa-miR-5702 hsa-miR-3151-3p hsa-miR-4323 hsa-miR-367-3p hsa-miR-6864-3p hsa-miR-711
hsa-miR-6515-5p hsa-miR-5196-3p hsa-miR-21-5p hsa-miR-6729-3p hsa-miR-885-3p hsa-miR-3619-5p hsa-miR-601 hsa-miR-1245a hsa-miR-4645-5p hsa-miR-429 hsa-miR-6755-5p hsa-miR-6790-5p hsa-miR-3661 hsa-miR-660-3p hsa-miR-3674 hsa-miR-6838-5p hsa-miR-7160-5p hsa-miR-6791-5p hsa-miR-30c-5p hsa-miR-4638-3p hsa-miR-6839-5p hsa-miR-6514-3p hsa-miR-6789-3p hsa-let-7f-1-3p hsa-miR-616-5p
hsa-let-7b-5p hsa-miR-221-3p hsa-miR-4718 hsa-miR-29a-5p hsa-let-7f-5p hsa-miR-8078 hsa-miR-3180 hsa-miR-4797-5p hsa-miR-493-5p hsa-miR-3663-5p hsa-miR-620 hsa-miR-1255b-2-3p hsa-miR-208b-3p hsa-miR-3662 hsa-miR-3915 hsa-miR-6855-5p hsa-miR-7113-3p hsa-miR-331-3p hsa-miR-6856-5p hsa-miR-3666 hsa-miR-33a-3p hsa-miR-6778-3p hsa-miR-3922-5p hsa-miR-6857-5p hsa-miR-4491
hsa-miR-3189-3p hsa-miR-6802-5p hsa-miR-3136-5p hsa-miR-6773-5p hsa-miR-1268b hsa-miR-3691-3p hsa-miR-6511a-5p hsa-miR-584-5p hsa-miR-548e-3p hsa-let-7c-5p hsa-miR-3190-3p hsa-miR-6801-5p hsa-miR-6715b-3p hsa-miR-4706 hsa-miR-654-5p hsa-miR-4736 hsa-miR-378e hsa-miR-4804-3p hsa-miR-548ay-5p hsa-miR-4253 hsa-miR-615-5p hsa-miR-6509-3p hsa-miR-1262 hsa-miR-6086 hsa-miR-28-5p
hsa-miR-507 hsa-miR-376b-3p hsa-miR-1237-3p hsa-miR-887-5p hsa-miR-4697-3p hsa-miR-192-5p hsa-miR-6872-3p hsa-miR-5689 hsa-miR-653-3p hsa-miR-378h hsa-miR-212-5p hsa-miR-7114-3p hsa-miR-3671 hsa-miR-548az-5p hsa-miR-3940-3p hsa-miR-375-3p hsa-miR-7154-5p hsa-miR-136-3p hsa-miR-6812-5p hsa-miR-4728-5p hsa-miR-9-5p hsa-miR-34b-5p hsa-miR-4659b-5p hsa-miR-223-3p hsa-miR-6890-3p
hsa-miR-1182 hsa-miR-1270 hsa-miR-624-3p hsa-miR-23a-3p hsa-miR-4775 hsa-miR-4725-5p hsa-miR-6511b-5p hsa-miR-1287-5p hsa-miR-181d-3p hsa-miR-4535 hsa-miR-3937 hsa-miR-509-3-5p hsa-miR-564 hsa-miR-29c-3p hsa-miR-3941 hsa-miR-519d-3p hsa-miR-6754-3p hsa-miR-4263 hsa-miR-6804-3p hsa-miR-1249-5p hsa-miR-7113-5p hsa-miR-215-5p hsa-miR-484 hsa-miR-6501-5p hsa-miR-3194-3p
hsa-miR-5590-3p hsa-miR-4731-3p hsa-miR-3942-3p hsa-miR-153-3p hsa-miR-192-3p hsa-miR-515-5p hsa-miR-4293 hsa-miR-103a-2-5p hsa-miR-335-5p hsa-miR-6780b-3p hsa-miR-548y hsa-miR-4453 hsa-miR-570-3p hsa-miR-642a-3p hsa-miR-548u hsa-miR-6821-3p hsa-miR-4533 hsa-miR-107 hsa-miR-5010-3p hsa-miR-615-3p hsa-miR-3189-5p hsa-miR-2682-5p hsa-miR-6889-5p hsa-miR-4505 hsa-miR-523-5p
hsa-miR-488-3p hsa-miR-100-5p hsa-miR-6829-5p hsa-miR-3664-5p hsa-miR-6888-5p hsa-miR-3920 hsa-miR-4733-3p hsa-miR-6881-3p hsa-miR-625-5p hsa-miR-197-5p hsa-miR-1233-3p hsa-miR-146a-3p hsa-miR-323b-3p hsa-miR-1266-3p hsa-miR-6510-3p hsa-miR-520d-3p hsa-miR-323a-5p hsa-miR-4476 hsa-miR-378b hsa-miR-657 hsa-miR-1227-3p hsa-miR-4732-5p hsa-miR-4482-5p hsa-miR-1293 hsa-miR-151a-5p
hsa-miR-6851-5p hsa-miR-5579-5p hsa-miR-548bb-3p hsa-miR-4762-3p hsa-miR-548aj-5p hsa-miR-6852-3p hsa-miR-4683 hsa-miR-1256 hsa-miR-6768-5p hsa-miR-200a-3p hsa-miR-6753-3p hsa-miR-513b-5p hsa-miR-342-5p hsa-miR-610 hsa-miR-16-2-3p hsa-miR-2117 hsa-miR-4257 hsa-miR-596 hsa-miR-3165 hsa-miR-6511b-3p hsa-miR-4641 hsa-miR-4455 hsa-miR-4666a-5p hsa-miR-7107-5p hsa-miR-591
hsa-miR-494-5p hsa-miR-941 hsa-miR-372-3p hsa-miR-3144-5p hsa-miR-3185 hsa-miR-4720-5p hsa-miR-3658 hsa-miR-3187-5p hsa-miR-6736-5p hsa-miR-7703 hsa-miR-6503-3p hsa-miR-5582-3p hsa-miR-30a-3p hsa-miR-6782-5p hsa-miR-509-3p hsa-miR-6732-5p hsa-miR-6730-5p hsa-miR-4747-3p hsa-miR-4761-3p hsa-miR-6780a-5p hsa-miR-5189-5p hsa-miR-4765 hsa-miR-301b-3p hsa-miR-5683 hsa-miR-6856-3p
hsa-miR-5008-5p hsa-miR-4738-3p hsa-miR-520b-3p hsa-miR-4767 hsa-miR-561-3p hsa-miR-613 hsa-miR-6748-3p hsa-miR-3939 hsa-miR-3176 hsa-miR-1910-3p hsa-miR-4296 hsa-miR-6716-5p hsa-miR-4303 hsa-miR-548bb-5p hsa-miR-580-5p hsa-miR-185-5p hsa-miR-519e-3p hsa-miR-6873-5p hsa-miR-3689d hsa-miR-302f hsa-miR-6738-5p hsa-miR-548b-3p hsa-miR-548c-5p hsa-miR-4651 hsa-miR-548aq-3p
hsa-miR-6783-3p hsa-miR-3126-3p hsa-miR-490-5p hsa-miR-6507-3p hsa-miR-4786-5p hsa-miR-198 hsa-miR-561-5p hsa-miR-3143 hsa-miR-34b-3p hsa-miR-6506-5p hsa-miR-608 hsa-miR-642b-3p hsa-miR-539-5p hsa-miR-6746-5p hsa-miR-637 hsa-miR-499b-3p hsa-miR-4261 hsa-miR-548ac hsa-miR-106b-5p hsa-miR-4755-5p hsa-miR-4508 hsa-miR-4654 hsa-miR-6079 hsa-miR-4270 hsa-miR-7843-3p
hsa-miR-5700 hsa-miR-92a-1-5p hsa-miR-214-5p hsa-miR-4644 hsa-miR-6861-3p hsa-miR-4713-5p hsa-miR-1264 hsa-miR-4646-3p hsa-miR-203a-5p hsa-miR-410-3p hsa-miR-513a-3p hsa-let-7a-3p hsa-miR-4510 hsa-miR-1471 hsa-miR-4749-5p hsa-miR-6842-3p hsa-miR-8485 hsa-miR-888-5p hsa-miR-4279 hsa-miR-1294 hsa-miR-6794-5p hsa-miR-6752-3p hsa-miR-4469 hsa-miR-6776-5p hsa-miR-1287-3p
hsa-miR-3163 hsa-miR-98-5p hsa-miR-143-5p hsa-miR-182-5p hsa-miR-7161-5p hsa-miR-3620-3p hsa-miR-4446-5p hsa-miR-3153 hsa-miR-1229-5p hsa-miR-3692-3p hsa-miR-578 hsa-miR-4313 hsa-miR-6833-5p hsa-miR-3175 hsa-miR-20a-3p hsa-miR-8062 hsa-miR-4795-5p hsa-miR-6885-3p hsa-miR-922 hsa-miR-6878-5p hsa-miR-6797-5p hsa-miR-938 hsa-miR-7110-3p hsa-miR-7114-5p hsa-miR-3668
hsa-miR-548o-5p hsa-miR-4284 hsa-miR-6766-5p hsa-miR-627-5p hsa-miR-483-3p hsa-miR-5004-5p hsa-miR-1257 hsa-miR-148a-3p hsa-miR-592 hsa-miR-22-3p hsa-miR-197-3p hsa-miR-6885-5p hsa-miR-3681-3p hsa-miR-5590-5p hsa-miR-335-3p hsa-miR-5586-5p hsa-miR-6865-5p hsa-miR-4667-3p hsa-miR-4430 hsa-miR-6860 hsa-miR-99b-5p hsa-miR-6731-5p hsa-miR-103b hsa-miR-455-5p hsa-miR-550b-2-5p
hsa-miR-132-3p hsa-miR-4999-3p hsa-miR-3178 hsa-miR-195-5p hsa-miR-6765-5p hsa-miR-3148 hsa-miR-548g-3p hsa-miR-6501-3p hsa-miR-606 hsa-miR-8063 hsa-miR-4539 hsa-miR-6894-5p hsa-miR-619-5p hsa-miR-6734-3p hsa-miR-572 hsa-miR-4633-3p hsa-miR-6769a-3p hsa-miR-4514 hsa-miR-185-3p hsa-miR-454-3p hsa-miR-3606-5p hsa-miR-222-5p hsa-miR-329-3p hsa-miR-628-5p hsa-miR-6764-3p
hsa-miR-4424 hsa-miR-6790-3p hsa-miR-503-5p hsa-miR-181b-2-3p hsa-miR-3663-3p hsa-miR-338-3p hsa-miR-142-5p hsa-miR-365b-3p hsa-miR-31-5p hsa-miR-548as-5p hsa-miR-211-5p hsa-miR-574-3p hsa-miR-520d-5p hsa-miR-21-3p hsa-miR-217-5p hsa-miR-125a-5p hsa-miR-376c-5p hsa-miR-3976 hsa-miR-619-3p hsa-miR-3917 hsa-miR-6772-3p hsa-miR-502-5p hsa-miR-3934-5p hsa-miR-548x-5p hsa-miR-1233-5p
hsa-miR-548k hsa-miR-548d-5p hsa-miR-3943 hsa-miR-219b-3p hsa-miR-3195 hsa-miR-20b-5p hsa-miR-4698 hsa-miR-5696 hsa-miR-590-3p hsa-miR-1185-1-3p hsa-miR-320c hsa-miR-924 hsa-miR-146a-5p hsa-miR-5586-3p hsa-miR-543 hsa-miR-33a-5p hsa-miR-548l hsa-miR-651-3p hsa-miR-93-5p hsa-miR-6507-5p hsa-miR-3132 hsa-miR-342-3p hsa-miR-554 hsa-miR-6774-5p hsa-miR-4282
hsa-miR-508-3p hsa-miR-6779-3p hsa-miR-152-3p hsa-miR-519a-5p hsa-miR-373-3p hsa-miR-4657 hsa-miR-1284 hsa-miR-122b-3p hsa-miR-362-5p hsa-miR-134-3p hsa-miR-378g hsa-miR-548ae-3p hsa-miR-5087 hsa-miR-5591-5p hsa-miR-450b-5p hsa-miR-6835-3p hsa-miR-190b-5p hsa-miR-8064 hsa-miR-4271 hsa-miR-7851-3p hsa-miR-4425 hsa-miR-518a-5p hsa-miR-4260 hsa-miR-27b-3p hsa-miR-548at-5p
hsa-miR-526b-5p hsa-miR-644a hsa-miR-518c-3p hsa-miR-202-5p hsa-miR-4710 hsa-miR-3667-5p hsa-miR-623 hsa-miR-139-3p hsa-miR-7847-3p hsa-miR-4668-5p hsa-miR-206 hsa-miR-6886-3p hsa-miR-5688 hsa-miR-4640-5p hsa-miR-2467-5p hsa-miR-3909 hsa-miR-4487 hsa-miR-6816-5p hsa-miR-1-3p hsa-miR-8061 hsa-miR-514a-3p hsa-miR-146b-5p hsa-miR-1238-5p hsa-miR-6794-3p hsa-miR-3928-5p
hsa-miR-126-5p hsa-miR-223-5p hsa-miR-4722-3p hsa-miR-130a-5p hsa-miR-5580-3p hsa-miR-3202 hsa-miR-6835-5p hsa-miR-6069 hsa-miR-770-5p hsa-miR-4524a-3p hsa-miR-4732-3p hsa-miR-8077 hsa-miR-7-1-3p hsa-miR-23a-5p hsa-miR-142-3p hsa-miR-6877-3p hsa-miR-6744-3p hsa-miR-5009-5p hsa-miR-6813-5p hsa-miR-4751 hsa-miR-6895-5p hsa-miR-377-3p hsa-miR-4433a-3p hsa-miR-325 hsa-miR-663a

microRNA set: Human T-cell leukemia virus 1 infection
